Conventional dendritic cell, Undefined
Mus musculus, CellMarker 2.0

Cell Ontology: CL:0000990
Tissue: Undefined
Condition: normal

Marker genes (16):
- Ccr7 (C-C motif chemokine receptor 7): reported as CD197; company (PMID )
- CD11: company (PMID )
- Cd207 (CD207 antigen): company (PMID )
- Cd209a (CD209a antigen): reported as CD209; company (PMID )
- CD273: company (PMID )
- CD289: company (PMID )
- CD369: company (PMID )
- CD370: company (PMID )
- Cd4 (CD4 antigen): company (PMID )
- Cd40 (CD40 antigen): company (PMID )
- CD8: company (PMID )
- Cd83 (CD83 antigen): company (PMID )
- Clec4a4 (C-type lectin domain family 4, member a4): reported as Dcir2; company (PMID )
- Cxcr3 (C-X-C motif chemokine receptor 3): company (PMID )
- Flt3 (FMS-like tyrosine kinase 3): reported as CD135; company (PMID )
- Ly75 (lymphocyte antigen 75): reported as CD205; company (PMID )
